Gene set: Pregnenolone
Species: Homo sapiens
Database: Harmonizome dataset CTD Gene-Chemical Interactions
Link: http://ctdbase.org/detail.go?type=chem&acc=D011284
Set type: chemical
Association: gene-chemical associations by manual literature curation
Measurement: association by literature curation

Genes (16):
- APP (amyloid beta precursor protein)
- CHRM1 (cholinergic receptor muscarinic 1)
- CHRM3 (cholinergic receptor muscarinic 3)
- CYP11A1 (cytochrome P450 family 11 subfamily A member 1)
- CYP17A1 (cytochrome P450 family 17 subfamily A member 1)
- CYP3A4 (cytochrome P450 family 3 subfamily A member 4)
- CYP7A1 (cytochrome P450 family 7 subfamily A member 1)
- FGF9 (fibroblast growth factor 9)
- FSHB (follicle stimulating hormone subunit beta)
- HMGCR (3-hydroxy-3-methylglutaryl-CoA reductase)
- HSD3B1 (hydroxy-delta-5-steroid dehydrogenase, 3 beta- and steroid delta-isomerase 1)
- HSD3B2 (hydroxy-delta-5-steroid dehydrogenase, 3 beta- and steroid delta-isomerase 2)
- IGF1 (insulin like growth factor 1)
- LHB (luteinizing hormone subunit beta)
- NR1I2 (nuclear receptor subfamily 1 group I member 2)
- SIGMAR1 (sigma receptor chaperone 1)
